# general pace of development variant

Organism: Caenorhabditis elegans
Source: WormBase phenotype annotations
Further genes annotated only to more specific terms: 1970

Variations in the progression time of an animal from pronuclei meeting to adulthood compared to control animals.

Genes whose perturbation gives this phenotype (10):
- ceh-18 (Homeobox protein ceh-18;POU domain protein): (RNAi) WBPaper00049830
- clk-2 (Telomere length regulation protein clk-2): (allele) WBPaper00003496
- gro-1 (C2H2-type domain-containing protein): (allele) WBPaper00003496
- clk-3: (allele) WBPaper00003496
- nhr-49 (NR LBD domain-containing protein;Nuclear hormone receptor family member nhr-49): (RNAi) WBPaper00049830
- mtl-2 (Metallothionein-2): (allele) WBPaper00024351
- T08G5.1 (Titin): (allele) WBPaper00024351
- mev-1 (Succinate dehydrogenase cytochrome b560 subunit, mitochondrial): (allele) WBPaper00034705
- age-2: (allele) WBPaper00003496
- clk-1 (NADPH-dependent 3-demethoxyubiquinone 3-hydroxylase, mitochondrial): (allele) WBPaper00003496

Identifier: WBPhenotype:0000043
Parent terms: is a developmental timing variant
Child terms with annotated genes: slow growth (1891); general pace of development defective early emb (57); slow development (149)
